Organism: Homo sapiens
Source: miEAA, GO Annotations indirect mature

microRNAs (631):
hsa-miR-548t-3p, hsa-miR-7160-5p, hsa-miR-5703, hsa-miR-605-3p, hsa-let-7a-3p, hsa-miR-4670-3p, hsa-miR-17-3p, hsa-miR-4491, hsa-miR-30a-5p, hsa-let-7a-5p, hsa-miR-6796-5p, hsa-miR-4645-5p, hsa-miR-6505-5p, hsa-miR-329-5p, hsa-miR-942-5p, hsa-miR-5094, hsa-miR-518c-5p, hsa-miR-4252, hsa-miR-548m, hsa-miR-335-5p, hsa-miR-1199-5p, hsa-miR-7106-5p, hsa-miR-548q, hsa-miR-6868-5p, hsa-miR-4310,
hsa-miR-548i, hsa-miR-206, hsa-miR-548t-5p, hsa-miR-668-3p, hsa-miR-107, hsa-miR-1286, hsa-miR-8085, hsa-miR-3668, hsa-miR-483-3p, hsa-miR-6780a-3p, hsa-miR-6754-3p, hsa-miR-4682, hsa-miR-4762-5p, hsa-miR-374a-5p, hsa-miR-320e, hsa-miR-3154, hsa-miR-3925-3p, hsa-miR-6784-3p, hsa-miR-129-5p, hsa-miR-190a-5p, hsa-miR-7111-3p, hsa-miR-486-5p, hsa-miR-3613-3p, hsa-miR-4793-3p, hsa-miR-8485,
hsa-miR-6499-5p, hsa-miR-6823-3p, hsa-miR-2277-3p, hsa-miR-324-5p, hsa-miR-10b-5p, hsa-miR-548ar-5p, hsa-miR-4648, hsa-miR-411-5p, hsa-miR-208b-3p, hsa-miR-4768-5p, hsa-miR-4524a-5p, hsa-miR-4720-3p, hsa-miR-4275, hsa-miR-6809-3p, hsa-miR-5693, hsa-miR-325, hsa-miR-6721-5p, hsa-miR-6848-3p, hsa-miR-875-3p, hsa-miR-424-5p, hsa-miR-7854-3p, hsa-miR-425-5p, hsa-miR-4308, hsa-miR-3689f, hsa-miR-4265,
hsa-miR-2114-3p, hsa-miR-6511a-3p, hsa-miR-3150b-3p, hsa-miR-4804-3p, hsa-miR-219b-3p, hsa-miR-3648, hsa-miR-5007-3p, hsa-miR-520a-5p, hsa-miR-378d, hsa-miR-577, hsa-miR-3924, hsa-miR-429, hsa-miR-541-5p, hsa-miR-490-5p, hsa-miR-548ae-3p, hsa-miR-3677-5p, hsa-miR-664a-5p, hsa-miR-96-5p, hsa-miR-200b-3p, hsa-miR-4789-5p, hsa-miR-548ae-5p, hsa-miR-6737-3p, hsa-miR-4727-5p, hsa-miR-513b-5p, hsa-miR-548c-3p,
hsa-miR-659-5p, hsa-miR-3611, hsa-miR-6878-5p, hsa-miR-422a, hsa-miR-3178, hsa-miR-141-3p, hsa-miR-5698, hsa-miR-548x-3p, hsa-miR-3945, hsa-miR-340-5p, hsa-miR-4789-3p, hsa-miR-6791-5p, hsa-miR-940, hsa-miR-4495, hsa-miR-548as-3p, hsa-miR-7108-3p, hsa-miR-10a-5p, hsa-miR-3187-5p, hsa-miR-466, hsa-miR-370-3p, hsa-miR-1236-3p, hsa-miR-6509-5p, hsa-miR-4641, hsa-miR-649, hsa-miR-326,
hsa-miR-7847-3p, hsa-miR-597-3p, hsa-miR-3960, hsa-miR-5787, hsa-let-7i-5p, hsa-miR-202-3p, hsa-miR-497-5p, hsa-miR-1183, hsa-miR-3183, hsa-miR-6770-5p, hsa-miR-8070, hsa-miR-3174, hsa-miR-6860, hsa-miR-6764-5p, hsa-miR-4422, hsa-miR-548av-3p, hsa-miR-1233-5p, hsa-miR-1276, hsa-miR-8087, hsa-miR-218-5p, hsa-miR-6826-3p, hsa-miR-548d-5p, hsa-miR-766-3p, hsa-miR-4684-5p, hsa-miR-17-5p,
hsa-miR-3678-3p, hsa-miR-5010-3p, hsa-miR-194-5p, hsa-miR-4769-3p, hsa-miR-6757-3p, hsa-miR-548ap-5p, hsa-miR-802, hsa-miR-6764-3p, hsa-miR-6889-3p, hsa-miR-149-5p, hsa-miR-1910-5p, hsa-let-7g-3p, hsa-miR-23c, hsa-miR-615-3p, hsa-miR-186-5p, hsa-let-7f-1-3p, hsa-miR-539-5p, hsa-miR-6837-5p, hsa-miR-760, hsa-miR-208a-3p, hsa-miR-3646, hsa-miR-23b-3p, hsa-miR-942-3p, hsa-miR-124-5p, hsa-miR-18a-3p,
hsa-miR-338-5p, hsa-miR-4707-3p, hsa-miR-545-5p, hsa-miR-6715a-3p, hsa-miR-496, hsa-miR-519e-5p, hsa-miR-3144-5p, hsa-miR-4296, hsa-miR-4728-3p, hsa-miR-548c-5p, hsa-miR-6778-3p, hsa-miR-203a-3p, hsa-miR-548aa, hsa-miR-6854-5p, hsa-miR-6752-3p, hsa-miR-125b-2-3p, hsa-miR-103a-3p, hsa-miR-4467, hsa-miR-501-5p, hsa-miR-30b-5p, hsa-miR-6773-3p, hsa-miR-4261, hsa-miR-3689a-5p, hsa-miR-3689b-5p, hsa-miR-6501-5p,
hsa-miR-27b-3p, hsa-miR-6731-5p, hsa-miR-4736, hsa-miR-642a-3p, hsa-miR-6825-5p, hsa-miR-583, hsa-miR-4638-3p, hsa-miR-1199-3p, hsa-miR-190b-5p, hsa-miR-7703, hsa-miR-4769-5p, hsa-miR-6504-5p, hsa-miR-323a-3p, hsa-miR-497-3p, hsa-miR-1260b, hsa-miR-670-5p, hsa-miR-6837-3p, hsa-miR-765, hsa-miR-1245b-3p, hsa-miR-6859-5p, hsa-miR-548ad-5p, hsa-miR-646, hsa-miR-1185-2-3p, hsa-miR-6819-3p, hsa-miR-7111-5p,
hsa-miR-30d-5p, hsa-miR-106b-5p, hsa-miR-196a-5p, hsa-miR-495-5p, hsa-miR-604, hsa-miR-6076, hsa-miR-877-5p, hsa-miR-331-5p, hsa-miR-548am-5p, hsa-miR-3163, hsa-let-7d-3p, hsa-miR-30e-5p, hsa-miR-3191-5p, hsa-miR-548h-3p, hsa-miR-6847-3p, hsa-miR-3652, hsa-miR-1537-5p, hsa-miR-6778-5p, hsa-miR-6817-5p, hsa-miR-7850-5p, hsa-miR-6794-5p, hsa-miR-22-5p, hsa-miR-3916, hsa-miR-548ay-5p, hsa-miR-4741,
hsa-miR-3691-3p, hsa-miR-6720-5p, hsa-miR-6806-3p, hsa-miR-3137, hsa-miR-4784, hsa-miR-185-5p, hsa-miR-203b-3p, hsa-miR-1278, hsa-miR-4434, hsa-miR-197-3p, hsa-miR-671-5p, hsa-miR-4722-3p, hsa-miR-551b-5p, hsa-miR-6824-3p, hsa-miR-548ac, hsa-miR-93-5p, hsa-miR-4452, hsa-miR-506-3p, hsa-miR-4279, hsa-miR-2467-3p, hsa-miR-499a-5p, hsa-miR-30a-3p, hsa-miR-4640-5p, hsa-miR-198, hsa-miR-525-5p,
hsa-miR-657, hsa-miR-223-5p, hsa-miR-6800-5p, hsa-miR-26b-5p, hsa-miR-548a-5p, hsa-miR-3194-5p, hsa-miR-6734-3p, hsa-miR-6862-3p, hsa-miR-6797-3p, hsa-miR-362-3p, hsa-miR-3942-3p, hsa-miR-3201, hsa-miR-3125, hsa-miR-517b-3p, hsa-miR-3934-3p, hsa-let-7e-5p, hsa-miR-4716-5p, hsa-miR-3169, hsa-miR-4698, hsa-miR-511-3p, hsa-miR-4663, hsa-miR-339-5p, hsa-miR-635, hsa-miR-584-3p, hsa-miR-548ab,
hsa-miR-1296-5p, hsa-miR-660-5p, hsa-miR-130b-3p, hsa-miR-16-5p, hsa-miR-548b-5p, hsa-miR-4518, hsa-miR-548g-3p, hsa-miR-6722-3p, hsa-miR-8072, hsa-miR-4797-3p, hsa-miR-4675, hsa-miR-4685-5p, hsa-miR-30d-3p, hsa-miR-375-3p, hsa-miR-4763-3p, hsa-miR-3180-5p, hsa-miR-367-5p, hsa-miR-4457, hsa-miR-513a-5p, hsa-miR-548as-5p, hsa-miR-299-3p, hsa-miR-5011-5p, hsa-miR-6756-3p, hsa-miR-6751-3p, hsa-miR-548az-5p,
hsa-miR-8073, hsa-miR-4505, hsa-miR-519d-3p, hsa-miR-18a-5p, hsa-miR-4282, hsa-miR-98-3p, hsa-miR-6759-5p, hsa-miR-1908-3p, hsa-miR-23a-3p, hsa-let-7f-5p, hsa-miR-5590-3p, hsa-miR-4432, hsa-miR-1229-3p, hsa-miR-20b-5p, hsa-miR-378b, hsa-miR-3155b, hsa-miR-5006-3p, hsa-miR-101-3p, hsa-miR-548at-3p, hsa-miR-4778-3p, hsa-miR-122b-3p, hsa-miR-6870-5p, hsa-miR-4458, hsa-miR-378f, hsa-miR-885-3p,
hsa-miR-4476, hsa-miR-3922-3p, hsa-miR-144-3p, hsa-miR-4430, hsa-miR-4277, hsa-miR-6895-3p, hsa-miR-6822-3p, hsa-miR-330-3p, hsa-miR-4786-3p, hsa-miR-377-5p, hsa-miR-6799-3p, hsa-miR-2681-5p, hsa-miR-5689, hsa-miR-27a-3p, hsa-miR-548z, hsa-miR-548j-5p, hsa-miR-92b-3p, hsa-miR-517a-3p, hsa-miR-183-5p, hsa-miR-567, hsa-miR-8084, hsa-miR-6893-3p, hsa-miR-127-5p, hsa-miR-5008-3p, hsa-miR-133b,
hsa-miR-4446-3p, hsa-miR-3133, hsa-miR-4722-5p, hsa-miR-624-3p, hsa-let-7c-5p, hsa-miR-519c-3p, hsa-miR-1185-1-3p, hsa-miR-647, hsa-miR-7159-3p, hsa-miR-4716-3p, hsa-miR-16-1-3p, hsa-miR-629-3p, hsa-miR-1-3p, hsa-miR-7157-3p, hsa-miR-297, hsa-miR-888-3p, hsa-miR-548d-3p, hsa-let-7a-2-3p, hsa-miR-30e-3p, hsa-miR-548ak, hsa-miR-4464, hsa-miR-6511b-3p, hsa-miR-548y, hsa-miR-3606-5p, hsa-miR-6727-3p,
hsa-miR-548n, hsa-miR-410-3p, hsa-miR-3689e, hsa-miR-219a-2-3p, hsa-miR-493-5p, hsa-miR-4319, hsa-miR-4794, hsa-let-7c-3p, hsa-miR-4531, hsa-miR-124-3p, hsa-miR-4755-5p, hsa-miR-7-5p, hsa-miR-642a-5p, hsa-miR-1267, hsa-miR-590-3p, hsa-miR-578, hsa-miR-4711-3p, hsa-miR-125b-5p, hsa-miR-221-5p, hsa-miR-4747-3p, hsa-miR-508-5p, hsa-miR-3919, hsa-miR-7109-5p, hsa-miR-5582-5p, hsa-miR-2113,
hsa-miR-6833-3p, hsa-miR-4322, hsa-miR-1976, hsa-miR-5186, hsa-miR-6808-5p, hsa-miR-8057, hsa-miR-6775-3p, hsa-miR-32-3p, hsa-miR-4791, hsa-miR-4421, hsa-miR-593-3p, hsa-miR-20a-5p, hsa-miR-15b-5p, hsa-miR-4743-5p, hsa-miR-6769b-3p, hsa-miR-6845-3p, hsa-miR-6877-3p, hsa-miR-593-5p, hsa-let-7b-3p, hsa-miR-4723-5p, hsa-miR-6858-3p, hsa-miR-205-5p, hsa-miR-548aq-3p, hsa-miR-3064-3p, hsa-miR-4643,
hsa-miR-580-5p, hsa-miR-95-3p, hsa-miR-3155a, hsa-miR-34a-3p, hsa-miR-6124, hsa-miR-548bb-5p, hsa-miR-200c-3p, hsa-miR-6893-5p, hsa-miR-4311, hsa-miR-122b-5p, hsa-miR-4521, hsa-miR-4500, hsa-miR-5011-3p, hsa-miR-4477b, hsa-miR-101-5p, hsa-miR-628-3p, hsa-miR-6774-5p, hsa-miR-4284, hsa-miR-4644, hsa-miR-1205, hsa-miR-155-5p, hsa-miR-4496, hsa-miR-542-3p, hsa-miR-5683, hsa-miR-613,
hsa-miR-378i, hsa-miR-3189-3p, hsa-miR-190a-3p, hsa-miR-6715b-3p, hsa-miR-30c-5p, hsa-miR-6515-3p, hsa-miR-1252-3p, hsa-miR-548ap-3p, hsa-miR-183-3p, hsa-miR-515-5p, hsa-miR-548ay-3p, hsa-miR-4516, hsa-miR-7162-3p, hsa-miR-378h, hsa-miR-548aj-3p, hsa-miR-519b-3p, hsa-miR-5189-5p, hsa-miR-3714, hsa-miR-8077, hsa-miR-4654, hsa-miR-4761-3p, hsa-miR-330-5p, hsa-miR-1915-3p, hsa-miR-2355-3p, hsa-miR-873-5p,
hsa-miR-4524b-5p, hsa-miR-4330, hsa-miR-548h-5p, hsa-miR-4715-3p, hsa-miR-4303, hsa-miR-3613-5p, hsa-miR-4446-5p, hsa-miR-548w, hsa-miR-200a-3p, hsa-miR-2117, hsa-miR-329-3p, hsa-miR-27b-5p, hsa-miR-5699-3p, hsa-miR-5100, hsa-miR-4732-3p, hsa-miR-30c-1-3p, hsa-miR-145-3p, hsa-miR-6844, hsa-miR-4673, hsa-miR-142-5p, hsa-miR-3674, hsa-miR-1270, hsa-miR-1285-3p, hsa-miR-6818-3p, hsa-miR-548au-5p,
hsa-miR-4444, hsa-miR-378c, hsa-miR-25-3p, hsa-miR-5692a, hsa-miR-4726-5p, hsa-miR-548aq-5p, hsa-miR-195-5p, hsa-miR-7113-3p, hsa-miR-3662, hsa-miR-6512-3p, hsa-miR-412-3p, hsa-miR-548bb-3p, hsa-miR-5587-5p, hsa-miR-19a-3p, hsa-miR-7158-3p, hsa-miR-6762-3p, hsa-miR-1301-5p, hsa-miR-4524b-3p, hsa-miR-612, hsa-miR-1301-3p, hsa-miR-378e, hsa-miR-3925-5p, hsa-miR-6788-5p, hsa-miR-192-3p, hsa-miR-4292,
hsa-miR-378a-3p, hsa-miR-1909-3p, hsa-miR-4536-3p, hsa-miR-5093, hsa-miR-138-5p, hsa-miR-21-3p, hsa-miR-4646-3p, hsa-miR-92a-3p, hsa-miR-4753-3p, hsa-let-7d-5p, hsa-miR-3127-3p, hsa-miR-1179, hsa-miR-517c-3p, hsa-miR-24-3p, hsa-miR-6798-5p, hsa-miR-19b-3p, hsa-miR-3912-5p, hsa-miR-6732-3p, hsa-miR-3688-5p, hsa-let-7g-5p, hsa-miR-5585-5p, hsa-miR-6876-5p, hsa-miR-4755-3p, hsa-miR-1292-3p, hsa-miR-26a-5p,
hsa-miR-4683, hsa-miR-4748, hsa-miR-130a-5p, hsa-miR-4440, hsa-let-7b-5p, hsa-miR-6843-3p, hsa-miR-6842-3p, hsa-let-7f-2-3p, hsa-miR-3928-5p, hsa-miR-7856-5p, hsa-miR-493-3p, hsa-miR-9-3p, hsa-miR-503-5p, hsa-miR-6856-3p, hsa-miR-4717-3p, hsa-miR-642b-3p, hsa-miR-655-5p, hsa-miR-6849-3p, hsa-miR-484, hsa-miR-4657, hsa-miR-6502-5p, hsa-miR-6505-3p, hsa-miR-30c-2-3p, hsa-miR-6838-5p, hsa-miR-125a-5p,
hsa-miR-7157-5p, hsa-miR-4480, hsa-miR-6086, hsa-miR-1207-5p, hsa-miR-15a-5p, hsa-miR-6869-3p, hsa-miR-98-5p, hsa-miR-3910, hsa-miR-548o-5p, hsa-miR-1266-5p, hsa-miR-1291, hsa-miR-921, hsa-miR-6730-3p, hsa-miR-1227-3p, hsa-miR-4773, hsa-miR-559, hsa-miR-519a-3p, hsa-miR-4723-3p, hsa-miR-4306, hsa-miR-4477a, hsa-miR-6830-5p, hsa-miR-3173-5p, hsa-miR-3064-5p, hsa-miR-570-3p, hsa-miR-620,
hsa-miR-3923, hsa-miR-4719, hsa-miR-4302, hsa-miR-3176, hsa-miR-636, hsa-miR-6835-3p

microRNA set: pre-mRNA binding (GO:0036002)
